# 3-methylglutaconic aciduria type 5

Organism: Homo sapiens
Source: DISEASES (Jensen lab), knowledge channel; confidence from 1 to 5

A 3-methylglutaconic aciduria that has material basis in homozygous mutation in the DNAJC19 gene on chromosome 3q26.33.

Genes annotated directly (1):
- DNAJC19 (DnaJ heat shock protein family (Hsp40) member C19): confidence 5, MedlinePlus

Identifier: DOID:0110000
Synonyms: 3-methylglutaconic aciduria type V; DCMA; DCMA syndrome; dilated cardiomyopathy with ataxia; DNAJC19-related condition; DNAJC19-RELATED DISORDERS
Parent terms: is a autosomal recessive disease; is a cerebellar ataxia; is a 3-methylglutaconic aciduria; is a dilated cardiomyopathy
